# ZNF181 (zinc finger protein 181)

Organism: Homo sapiens
Source: ChEA3, Enrichr query co-occurrence library
Content: the 300 genes that most often appear with the factor in gene lists submitted for enrichment analysis

Co-occurring genes (297):
ZNF302, EGR1, NCOA3, COLEC11, FEM1C, ZNF260, POLR1G, GNPDA1, KLHL24, CREBRF, TTC14, LCOR, HBP1, ZFP14, ZNF420, PDPK1, CTDSP2, HOOK2, ZNF33B, CADPS2, ZNF254, ZNF91, SESN3, ZNF189, KRCC1,
FOS, ZNF566, ZNF92, ARRDC3, PCMTD1, SERPINB8, NR1D2, TP53INP1, BTG2, DDIT4, ZNF606, LIFR, ZBTB10, RORA, SMIM29, ZNF345, MCM2, TXNIP, ARID5B, HOOK1, BHLHE40, ZFP90, ZNF253, PDIK1L, ATOSA,
SLFN5, ZNF772, ZC3H6, PRNP, ZNF226, ZNF594, ZNF780B, MYC, ZNF493, ZNF518A, ID3, SLC38A2, ZNF441, ZFP30, JMY, CYP1B1, ZNF140, ZNF529, POLR1B, ZNF480, ZNF248, MELTF, CRBN, SENP7, ZNF175,
LRIG1, CCNG2, RBAK, SIRT1, PXDN, POPDC1, BCLAF1, ZNF180, ZNF644, PIGU, ZNF280D, GDF15, DNAJB4, KLF6, TRIB1, ZNF227, ZNF571, CITED2, ZNF33A, ZNF680, HECA, DDIT3, PIK3R1, TSC22D1, ZNF585A,
ZNF559, HHAT, SMARCAD1, ZNF235, IFRD1, PGF, OXR1, THAP5, CHD6, JUN, ANKRD46, ZNF573, MYLIP, ZNF43, THBS1, CREBZF, ZFP62, YPEL5, BBS10, NCOA7, CPEB4, CLK4, ZNF354A, ZNF780A, SMIM14,
ZBED5, DDR2, BAZ2B, BRWD1, ZNF583, GADD45B, PDE4DIP, SKIL, TMEM106B, BCL6, ZNF615, FBXL3, ZBTB41, HNRNPU, GCLC, PREPL, ZNF24, ZNF14, ZNF107, ZNF224, ZNF569, ZNF570, TIA1, MAT2A, YPEL2,
OSER1, RETREG1, ARHGAP12, B3GNT2, ZNF184, ZNF507, EPRS1, CTSK, ZZZ3, VSIG2, CPEB2, MLF2, MBNL2, ZHX2, ZNF83, TRIM23, PPP1R15A, N4BP2L2, LUC7L3, ZNF84, ZNF790, ZNF37A, TIGD7, KLF12, RCOR3,
TOB1, ZBTB20, SOS1, ZNF419, GLS2, ZNF292, GADD45A, FOXO3, PRPF39, ZNF234, RSRP1, ITM2C, PCMTD2, ATF3, SEMA3C, CEP57, DPYSL2, IL6ST, PJA2, POLI, NFIA, SESN1, PNPLA8, ALCAM, EPC1,
POT1, ZNF429, ZNF426, NR3C1, PHF3, TRMT13, INSIG1, SLC38A1, BTG1, GKAP1, DUSP12, PDCD4, ZNF331, ZNF879, RIGI, NAPEPLD, SOX4, VCAN, SRCAP, EIF4A2, NEURL1, ZNF12, ZNF678, ZNF616, ZNF568,
RB1CC1, ZMAT3, PAIP2B, ARRDC4, DDX60, TCP11L2, KAT6B, SETDB2, KLF10, MXI1, RGS2, CAMK2D, KLF3, CNOT6L, PSD3, ATM, TSC22D3, ZNF322P1, ZNF268, PTGS2, ACADM, ZNF638, KDM7A, PCF11, RRM2B,
TTC33, LRATD2, NRIP1, SLC5A3, ANKRD12, MALAT1, ZNF546, ZNF641, ZNF766, CCN2, LANCL1, VPS50, MXD1, ZFP1, OSBPL8, REEP3, PHLDA1, H2AC6, ESCO1, ZNF558, ARHGAP42, ZNF75A, ZNF146, ZNF117, ZNF614,
STAT1, CCNT2, SLC7A11, WDR19, NEK1, BIRC3, PCDHB16, TUBE1, TOGARAM1, HIF1A, ZFP36L1, ANKRA2, ZNF585B, ZNF605, ASF1A, ABCA1, ADM, SH3YL1, MAN1A1, KANSL1L, RESF1, ZNF30
